# Other disorders of testis

Organism: Homo sapiens
Source: Enrichr library PheWeb 2019
Set type: genes mapped to variants associated with a trait
Resource: http://pheweb.sph.umich.edu/

Genes (21):
ABCA1, ADGRF5, ANK1, ANKRD66, AP003774.4, CBR4, CLXN, COX7C, EPHA3, FAM169BP, LRPPRC, MACROD2, MMP26, MTPN, NFIB, POU4F1, PPDPFL, RPS6KA4, RTP4, TPK1, ZNF521
